Transcription factor: ZNF787 (zinc finger protein 787)
Species: Homo sapiens
Database: ChEA3 tissue library, liver
Content: genes co-expressed with the factor in samples of this tissue

Co-expressed genes (300):
ZNF628, IRF2BP1, ZNF865, FBRSL1, SCAF1, CENPB, MAP2K7, KLF16, DUS1L, ZNF598, PPP1R37, CAPN15, ZNF579, ZNF777, ABCD1, POLRMT, ZNF282, OGFR, ERF, MAP3K11, BTBD2, FIZ1, CEP131, DVL1, XAB2,
DDX54, EPN1, FAM222A, TRMT61A, MAP3K10, CACTIN, ZNF784, USF2, PRPF19, TMUB1, SRM, DHX34, ABHD8, BAG6, SART1, DOHH, LRP3, U2AF2, VARS1, MBD3, INO80B, CSNK1G2, AP5Z1, ZNF219, PIAS4,
PPP6R1, HDAC5, REXO4, CLCN7, LONP1, NFKBIL1, DDX49, ABHD16B, GTPBP6, GSK3A, KIAA2013, RRS1, SF3A2, BOP1, HSF1, MYPOP, CIC, CSK, ZFPM1, RBCK1, INTS1, MAP2K2, ARHGDIA, ZNF768, SNAPC4,
RNPEPL1, SGTA, CTBP1, CBX4, NSMF, PTPN23, WIZ, RPL28, RING1, RBM42, IPO4, AGAP3, GMEB2, RNF31, RFX1, FBXO46, CCDC9, NR2F6, FBXW5, UBALD2, EIF3G, EFNA2, RTEL1, ZNF444, TMEM201,
SCRIB, SAMD1, CHST13, SOX12, SETD1A, PUS1, SIX5, RNF187, CCDC71, BICRA, ZDHHC8, TELO2, PATZ1, PDAP1, DUS3L, PPP1R12C, MRPL12, DCAF15, CHERP, BRF1, RNF208, FGFRL1, TRIM28, PAK4, CRTC1,
CTB-50L17.10, DNAAF5, KHSRP, DHX30, SLC38A10, TNRC18, ZNF775, GPS1, RNF126, ZNF512B, STRN4, REXO1, CCDC97, EHMT2, DHX16, DHX37, MTSS2, LSM14B, CDC42EP1, NOC2L, ADRM1, PFDN6, NCLN, PRPF6, BRAT1,
GJD3, MARK4, FAAP100, REPIN1, ZNF358, TBL3, PKN1, SLC2A4RG, UCKL1, CCDC106, TMEM259, TIGD5, CARM1, PHRF1, DENND4B, E4F1, CABIN1, APC2, SYMPK, GAA, RP11-958N24.1, AKT1S1, UBA52, MZT2B, AMDHD2,
MIB2, ZNF316, SLX9, SRF, ZNF428, CRTC2, UBALD1, ESS2, ANAPC2, FBRS, SLC12A9, ZBTB7B, TRIM47, RP11-1212A22.1, SSBP4, TRABD, ZNF696, ZNF503, CCDC124, NCKAP5L, RFNG, CLUH, HSD17B1, FBL, ZC3H3,
TSSK6, HSPB1, CARD10, MED16, ZBTB12, CBX8, FOXP4, DOT1L, ESRRA, ENTR1, AXIN1, ALDH16A1, SF3B4, UPF1, VPS51, TOP1MT, MED24, MEX3D, ZSWIM9, SURF6, RPTOR, TRAF7, MYBBP1A, MTA1, SMYD5,
USP19, RALY, CEBPA, NOC4L, SH3GL1, MED25, SACK1H, MTG2, CPLX1, MEN1, CPSF1, CTDP1, RARA, CAPN10, ABHD17A, SH3BP5L, TLE5, RPS21, CHMP4B, HS1BP3, RRP9, SIRT6, SOX18, PSMB4, UBE2M,
TAF6, ATAD3A, LRP5, PWWP2B, PIK3R2, FASN, WDR46, PSMD3, STX10, BORCS8-MEF2B, FTSJ3, C1orf35, CCDC137, CARD9, GRINA, FGFR4, TRAF2, AP1B1, C19orf47, PPAN, GHDC, CASKIN2, PFDN2, PLEKHM2, HDAC10,
LMF2, ALYREF, SLC26A1, DGKZ, CLN6, APBA3, CLASRP, TSNARE1, EDF1, RPS16, POLD1, RECQL4, WDR18, HCFC1, ZBTB17, C8orf82, SBNO2, RAVER1, CDC34, MRPL38, APOE, NELFB, TRMT1, FBXW4, SH3GL1P3
